Organism: Mus musculus
Source: MSigDB 2026.2.Mm, Mammalian Phenotype Ontology

Members (213):
Adamts20, Add1, Adgb, Adgra2, Ak7, Ak8, Apaf1, Apob, Arb2a, Arhgef15, Arid1b, Arl5c, Arl6, Asah1, Atxn1l, B3glct, B4gat1, Bbs1, Bhlha9, Bicd2, Cabp4, Casp3, Casp9, Cc2d2a, Ccdc39,
Ccdc40, Ccdc65, Ccdc85c, Ccno, Cdon, Celsr1, Cep290, Cep55, Cetn2, Cfap206, Cfap43, Cfap45, Cfap52, Cfap53, Cfap54, Cfap57, Cfap70, Chd7, Chsy1, Cilk1, Clxn, Cnpy4, Col10a1, Col18a1, Colec12,
Cwh43, Cycs, Dlg5, Dnaaf11, Dnaaf2, Dnaaf3, Dnaaf4, Dnaaf5, Dnah5, Dnai1, Dnai3, Dnali1, Dnm2, Dpcd, Drc1, Dscam, E2f5, Egfl8, Eml1, Fbxl3, Fbxw18, Fgf15, Fkrp, Foxc1, Foxj1,
Frem2, Gas2l2, Gas8, Gdf6, Gdf7, Gfap, Gldc, Gli2, Gli3, Gmnc, Gnl1, Golga1, Gtf2ird1, Hnrnph2, Hoatz, Hsd17b2, Hydin, Ift172, Ift56, Il20rb, Itgav, Itgb8, Ivl, Jam3, Jhy,
Katnip, Kcng4, Kif19a, Kif27, Kif3a, Kif6, Kif7, L1cam, Lbr, Llgl1, Lmx1a, Lrrc56, Lrrcc1, Marcksl1, Mboat7, Mcidas, Mcl1, Mks1, Mns1, Mpv17l2, Msi1, Msx1, Mtf2, Myh10, Myo9a,
Naa10, Nampt, Napa, Ncoa1, Nek1, Nfia, Nfix, Nherf1, Ninj1, Nme5, Nme7, Notch3, Nr2e1, Nrp2, Odad2, Odad3, Odad4, Ophn1, Pcm1, Pdcd6ip, Pfdn1, Pfdn5, Phip, Pigu, Pkd1,
Polrmt, Pomgnt1, Pomk, Ppil6, Prmt3, Psen2, Ptpn20, Rabgap1, Rad50, Rfx4, Rnd3, Rpl31, Rps12, Rsph9, Scn8a, Scube1, Slc25a18, Slc39a4, Slc7a7, Slx4, Smarcb1, Smurf2, Socs7, Sox21, Spag17,
Spag6l, Spast, Spef2, Spred1, Sptan1, Srgap3, Stk36, Stra6, Suz12, Syt9, Tal2, Tceanc2, Tgif1, Tinf2, Tmed10, Tmem138, Tmem63c, Tnks, Tom1l2, Tpbg, Trabd2b, Trim71, Trip6, Trp53bp2, Trp73,
Ttbk2, Tubb2b, Tubb4b, Ulk4, Usp18, Vac14, Vav2, Wdr11, Wnt1, Wnt10b, Zdhhc3, Zic5, Zmynd10

Gene set: MP_HYDROCEPHALY
excessive accumulation of cerebrospinal fluid in the brain, especially the cerebral ventricles, often leading to increased brain size and other brain trauma
Exact source: MP:0001891
